# ornithine translocase deficiency pathway

Organism: Homo sapiens
Source: Rat Genome Database Pathway Ontology annotations
Evidence codes: EXP inferred from experiment

An inherited condition resulting from alterations in the urea cycle pathway.

Genes annotated directly: EXP from SMPDB (20):
- ALDH4A1 (aldehyde dehydrogenase 4 family member A1)
- ARG1 (arginase 1)
- ASL (argininosuccinate lyase)
- ASS1 (argininosuccinate synthase 1)
- CKB (creatine kinase B)
- CPS1 (carbamoyl-phosphate synthase 1)
- DAO (D-amino acid oxidase)
- EPRS1 (glutamyl-prolyl-tRNA synthetase 1)
- GAMT (guanidinoacetate N-methyltransferase)
- GATM (glycine amidinotransferase)
- GLUD1 (glutamate dehydrogenase 1)
- GOT1 (glutamic-oxaloacetic transaminase 1)
- NOS1 (nitric oxide synthase 1)
- OAT (ornithine aminotransferase)
- OTC (ornithine transcarbamylase)
- P4HA3 (prolyl 4-hydroxylase subunit alpha 3)
- PRODH (proline dehydrogenase 1)
- PYCR2 (pyrroline-5-carboxylate reductase 2)
- RARS2 (arginyl-tRNA synthetase 2, mitochondrial)
- SLC25A15 (solute carrier family 25 member 15)

Identifier: PW:0002563
Synonyms: hyperornithinemia-hyperammonemia-homocitrullinemia syndrome pathway
Parent terms: is a inborn error of urea cycle pathway
